Transcription factor: ZNF358 (zinc finger protein 358)
Species: Homo sapiens
Database: ChEA3 tissue library, upper GI
Content: genes co-expressed with the factor in samples of this tissue

Co-expressed genes (300):
ACTG1P14, ITGB3, AC009299.5, METTL27, CTNNA3, COL20A1, MRGPRF, ABL1, ELOCP3, RP11-56H16.1, AC090960.1, RP11-347H15.5, MUSK, APOBEC4, GFI1, PROB1, LCN10, RP3-406A7.3, CXADRP3, RHOQP1, HAPLN4, TNXB, STUM, PLCD3, IMMP1LP1,
UBE2F-SCLY, LRRC45, PKD1P1, REPS2, ITPKA, PTGES3L-AARSD1, MORF4, CDC42EP5, TNRC18P2, GULOP, TCIRG1, KCNQ2, ZZEF1, SBF1, RPH3AL, H3-4, PCK1, TNRC18, RPL21P131, HNRNPMP1, SMARCE1P6, SLC25A1P5, AC017028.1, FRAT1, CEP170B,
RP11-172C16.5, FHL3, RPL21P71, AGL, PPP1R12C, HMGB1P37, RP4-535B20.2, WNK2, DNAAF8, SOCS5P2, RP11-158I3.1, DNM1P34, AC092384.1, MTND1P8, H2AC7, RP11-497H16.8, RP11-15E1.6, MPG, DNM2, SYPL2, OR1N2, CTD-2213F21.1, CDH19, ST13P21, ADRA2C,
KCNA6, PKD1, AIFM3, RAD51AP2, RP3-486D24.1, ARMC12, ACOX2, TBC1D16, RP11-62C3.10, RBMXL3, C16orf78, CH17-125A10.1, MGAT1, JAML, RP11-578F21.6, RP11-328P23.3, RP11-478C6.1, CAPN15, ARHGEF1, AC104073.1, HIRAP1, LRRC72, FBLN2, GPT, RP11-613E4.4,
RLBP1, MUC2, SDHDP2, PVRIG2P, RXFP4, CHAT, ZFP36L2, TGFBRAP1, SP8, TIPE3, CHCHD4P4, RP11-241M13.2, RP11-148O7.2, RP11-299H22.3, RP5-998G20.1, SRD5A3P1, PRB1, BCRP8, RTN4RL2, RP11-434H6.2, URAD, PCDH8P1, FAM47A, ALG1L8P, GDPD4,
ZC3H4, AC024060.1, SPMAP2L, RP11-382N13.3, GAL3ST2, DADB-127H9.10, RP11-47A17.2, AGGF1P6, FOXE3, OR7E104P, USP35, ELOA2, KIR3DS1, SLC6A7, NPAT, RP5-875O13.7, MAPK9, AC129492.1, NXPE1, ZNF965P, RP11-697N18.2, SLC32A1, FKBP1AP2, CTC-429P9.4, TUBGCP6,
CFAP77, ACSS2, DUSP8P2, RP11-7G12.2, RP11-77K12.1, MGAT5, CCDC92B, HSPG2, PPP1R2P4, OAZ2, FCGBP, AC096649.1, RP11-440E5.1, GRAMD4, ARHGEF10L, SOWAHA, CELA3B, RP11-1212A22.1, ATOH1, TMEM72, GSG1L, CEACAM16, RP1-47A17.1, CTC-344H19.6, CTB-25J19.1,
SMPD1, NXPE4, DGKQ, RP11-198M15.1, NCOR2, RPS3P2, JADE2, AJM1, GRIN1, NRSN1, RHOB, TMPRSS6, AC018867.1, SYCE1, ABC13-47488600E17.1, RP5-1061H20.3, SPEG, GP9, HYI, CDX2, RP11-43P8.2, APOBR, NUDT19P5, C8orf82, CTD-3222D19.2,
RP11-341D18.5, RP11-212F11.1, LONRF2P2, RP11-259G18.1, IGHV3OR16-13, SPACA4, GTF2IP3, ZNF209P, CTB-187L3.1, IRF2BP1, AC027612.4, KB-1247B1.1, HTATSF1P2, DDI1, HSF2BP, ACACB, TMEM132C, DNASE1L2, RP11-95J11.1, OMP, FRG1FP, NEU4, UGT1A13P, RP11-557J10.3, SKI,
MYO7B, RP11-958N24.1, CEACAM3, WFDC6, MYL6BP1, AC005795.1, KLHL12, RPS20P35, MOB3A, VPS51, RP11-343B22.2, MTCO3P9, TPSAB1, RP3-468K18.7, LONRF3, NOTCH1, RP4-659I19.1, KCNMB3, AMN, TAGLN2P1, WASF3, DTX2P1, ABCA7, RP11-57C19.2, GAS6,
CDX1, CDC42EP3P1, AC027612.3, TTBK1, PPP2R2DP1, ZFHX3, RPL5P6, RP11-451H23.1, YTHDF1P1, RP11-560G2.2, WFDC13, H2AZP6, TRBV29OR9-2, RP13-383K5.4, AC005838.2, DGKZP1, RP11-795J1.2, RP11-407N17.2, MYRIP, IGHD, CDC42BPB, RP11-641C17.1, RP11-254B13.4, CTAGE14P, ATP5F1AP2,
RPS2P4, ANGPTL8, EPPK1, YR211F11.2, RP11-536C10.1, FAM228A, UQCRBP1, TPM2, RP11-15J10.9, STAG3L1, GRIK4, DPH3P1, ZNF511-PRAP1, DAB2IP, VSIG8, KCNJ9, PBX2P1, RP11-141C7.3, SSTR1, PLCB4, KLHL31, LA16C-360H6.2, UNC119B, RTP4, ITGAM
